Organism: Sus scrofa
Source: Gene Ontology annotations
Aspect: biological process
Further genes annotated only to more specific terms: 557
Evidence codes: IBA biological aspect of ancestor; IDA direct assay; IEA electronic annotation; ISS sequence or structural similarity

Genes annotated directly (6):
- SLPI (secretory leukocyte peptidase inhibitor): involved in, ISS
- JUN (Jun proto-oncogene, AP-1 transcription factor subunit): involved in, IDA PMID:25110868
- NRROS (negative regulator of reactive oxygen species): involved in, IBA; IEA
- CX3CR1 (C-X3-C motif chemokine receptor 1): involved in, IBA; IEA
- TGFBR3 (transforming growth factor beta receptor 3): involved in, IEA; ISS PMID:1333192
- CD274 (CD274 molecule): involved in, IBA; IEA

Genes annotated directly: involved in, IBA (128):
- CD1.1 (CD1 antigen)
- CXCR4 (C-X-C motif chemokine receptor 4)
- A0A287B1Y4
- SLAMF7 (SLAM family member 7)
- A0A075B7H9
- A0A286ZP42
- A0A075B7I9
- LOC100515345 (C-X-C chemokine receptor type 2)
- A0A287ATE3
- A0A287BNX9
- A0A5G2QVQ2
- A0A5G2R3Y0
- SLAMF8 (SLAM family member 8)
- A0A287BMT4
- IFI44L (interferon induced protein 44 like)
- A0A5G2QMF6
- A0A287B199
- IL26 (interleukin 26)
- ANKRD22 (ankyrin repeat domain 22)
- A0A5G2R3C8
- LOC100152824 (Fc receptor-like protein 1)
- A0A5G2QVF6
- LOC110260316 (CD48 antigen)
- LOC100156074 (T-lymphocyte surface antigen Ly-9)
- FCRL6 (Fc receptor like 6)
- LOC100525572 (SLAM family member 9)
- MARCHF8 (membrane associated ring-CH-type finger 8)
- A0A075B7J0
- TRAV2
- LOC100158069 (Fc receptor-like protein 3)
- I3LBK0
- A0A287BDV3
- MILR1 (mast cell immunoglobulin like receptor 1)
- I3L6U3
- SLAMF9 (SLAM family member 9)
- GPR25 (G protein-coupled receptor 25)
- A0A8W4FAN5
- A0A5G2Q7Q6
- A0A287AA42
- A0A286ZU07
- FCRL5 (Fc receptor like 5)
- A0A287AUR4
- A0A4X1V2W9
- PECAM1 (platelet and endothelial cell adhesion molecule 1)
- CLEC17A (C-type lectin domain containing 17A)
- A0A075B7I5
- MARCHF1 (membrane associated ring-CH-type finger 1)
- LOC102161780 (SLAM family member 9)
- A0A287AE51
- A0A287AWH3
- CD48 (CD48 molecule)
- CXCR6 (C-X-C motif chemokine receptor 6)
- A0A287AU93
- A0A5G2Q7F8
- A0A287A3T6
- A0A287BH28
- IL19 (interleukin 19)
- LAT (linker for activation of T cells)
- PGLYRP1 (peptidoglycan recognition protein 1)
- A0A287AWQ8
- LY9 (lymphocyte antigen 9)
- A0A286ZMU4
- VPREB1 (V-set pre-B cell surrogate light chain 1)
- VPREB2 (V-set pre-B cell surrogate light chain 2)
- F1STC3
- A0A287B5G0
- A0A8W4FNE8
- F1STC2
- A0A8W4FLJ3
- ACKR2 (atypical chemokine receptor 2)
- CD84 (CD84 molecule)
- A0A5G2NLY0
- A0A286ZKR7
- A0A287ANU5
- A0A8W4F9I3
- F1STC5
- PGLYRP2 (peptidoglycan recognition protein 2)
- A0A5G2QJW8
- A0A4X1V2B8
- LOC100626428 (BOLA class I histocompatibility antigen, alpha chain BL3-7)
- FCRLA (Fc receptor like A)
- A0A8W4FJL3
- A0A8W4FQC5
- ACKR3 (atypical chemokine receptor 3)
- CD1B
- ASGR2 (asialoglycoprotein receptor 2)
- LOC110260994 (cell adhesion molecule CEACAM21-like)
- SLAMF6 (SLAM family member 6)
- A0A5G2QL02
- F1S6S4
- CXCR3 (C-X-C motif chemokine receptor 3)
- A0A075B7H8
- A0A287AKW2
- CLEC4F (C-type lectin domain family 4 member F)
- AZGP1 (alpha-2-glycoprotein 1, zinc-binding)
- I3LT74
- A0A075B7I6
- A0A286ZRA4
- CD1E (CD1e molecule)
- A0A287APG4
- A0A287AYC4
- A0A286ZQH2
- CCRL2 (C-C motif chemokine receptor like 2)
- A0A286ZUL8
- A0A287BLH9
- CD244 (CD244 molecule)
- A0A287BHK5
- A0A287AM58
- CD86 (CD86 molecule)
- A0A287ALJ6
- A0A287ADE7
- IFI44 (interferon induced protein 44)
- CD1D (CD1d molecule)
- A0A8W4FN37
- LOC100124654 (C-X-C chemokine receptor type 2)
- A0A287ARF7
- A0A287A7S8
- PGLYRP3 (peptidoglycan recognition protein 3)
- F1S9H7
- BDKRB2 (bradykinin receptor B2)
- IL24 (interleukin 24)
- SLAMF1 (signaling lymphocytic activation molecule family member 1)
- CD2 (CD2 molecule)
- A0A287AM45
- IL20 (interleukin 20)
- A0A8W4FHY5
- CD58 (CD58 molecule)
- A0A286ZLN6

Genes annotated directly: involved in, IEA (149):
A0A286ZQ00, A0A287AEW5, A0A287BFR1, A0A4X1TT69, A0A5G2RI39, A0A8W4F6C3, A0ABB5UQ16, AIRE, AMCF-II, B2M, BMP6, C3, C5, C6, C7, C8A, C8B, C9, CCL1, CCL11, CCL14, CCL16, CCL17, CCL19, CCL2,
CCL20, CCL21, CCL22, CCL24, CCL25, CCL26, CCL27, CCL28, CCL3L1, CCL4, CCL5, CCL8, CCR10, CCR7, CD28, CD4, CD40LG, CD70, CD74, CEBPG, CHADL, COLEC12, CSF2, CSF3, CST7,
CTLA4, CX3CL1, CXCL10, CXCL11, CXCL12, CXCL13, CXCL14, CXCL2, CXCL8, CXCL9, ENDOU, ENPP1, ENPP2, FAS, FASLG, FBN1, HLA-DOB, HLA-DRA, ICAM1, IFNB1, IFNG, IKBKE, IL12A, IL13, IL15,
IL18R1, IL2, IL21, IL23A, IL2RA, IL4, IL5, IL6, IL7, IRAK1BP1, IRF8, K7GLM8, LAX1, LIF, LOC100516039, LOC100520680, LOC100525396, LOC100625180, LOC100739611, LOC110255185, LOC110258579, LOC110259262, LST1, LTB, LTBR,
LY86, LYST, MAP3K14, MS4A2, NFIL3, OPRK1, OSM, P15980, P15981, P15983, PPBP, PTGER4, PTX3, RAG1, SECTM1, SERPINB9, SIRAL1, SLA-1, SLA-2, SLA-3, SLA-8, SLA-DMA, SLA-DMB, SLA-DOA, SLA-DQA,
SLA-DQB1, SLA-DRB1, SMAD6, THBS1, TLR1, TLR10, TLR2, TLR4, TLR5, TLR6, TNFAIP1, TNFSF11, TNFSF13B, TNFSF14, TNFSF15, TNFSF18, TNFSF4, TNFSF8, TNFSF9, TYROBP, USP25, VTN, WAS, XCL1

Genes annotated directly: involved in, IEA; IBA (21):
CCR1, CCR2, CCR4, CCR5, CCR6, CCR8, CCR9, CXCR5, EDA, IL10, IL18, IL1A, IL1B, IL1RN, K7GLN3, LOC110255300, LOC110258578, LTA, TNF, TNFSF12, TNFSF13

GO term: immune response
Any immune system process that functions in the calibrated response of an organism to a potential internal or invasive threat.
Identifier: GO:0006955
Parent terms: is a immune system process; is a response to stimulus
Child terms with annotated genes: adaptive immune response (154); organ or tissue specific immune response (20); cell activation involved in immune response (105); immune response in gut-associated lymphoid tissue (2); immune response to tumor cell (2); inflammatory response to antigenic stimulus (9); humoral immune response (157); type 2 immune response (5); innate immune response (395); immunological memory process (2)
